# scolopale rod

Organism: Drosophila melanogaster
Source: Alliance of Genome Resources curated wild-type expression

Cylindrical structure that surrounds the dendrites of the scolopidial neuron. The scolopale rod is often irregular and fenestrated, with desmosome-like junctions present laterally between the rod and the dendrites.

Genes expressed here (1):
- eys (eyes shut): (embryonic stage, immunohistochemistry) PMID:1676691

Identifier: FBbt:00005762
Parent terms: is a cell component; part of scolopidium
